# Gemistocytic astrocytoma

Organism: Homo sapiens
Source: DisGeNET, all sources
Class: Neoplastic Process

Score 0.3 or more (26):
IDH2, ACVR1, AR, BRAF, ESR1, ESR2, FGFR1, HGF, HIF1A, KRAS, MET, MMP3, MMP9, NF1, NOTCH1, NOTCH2, NTRK2, PTPN11, NCOA3, LATS1, NDRG1, DLL3, HEY1, HEY2, LATS2,
KIAA1549

Score 0.1 to 0.3 (1):
TP53

Score below 0.1, mostly text-mined (18):
ERCC1, GFAP, IDH1, IFI27, MKI67, PSMD9, PTEN, RRAS, VEGFA, ZNRD2, DCTN6, SYCP3, TMED7, MIB1, TICAM2, TMED7-TICAM2, LOC110806263, H3P23

UMLS: C0334581
